ResD – Oxygen Limitation iModulon
Bacillus subtilis 168, iModulonDB, dataset nicolas

Regulator: ResD
Function: Anaerobic nitrate respiration, bacteriocin production, heme, cytochrome, and ATP synthesis, copper homeostasis
Category: Oxygen Limitation
Overlap with the known regulon: precision 43%, recall 48%
Method: independent component analysis of an RNA expression compendium
Expression variance explained: 1.12%

Member genes:
- nasF (BSU_03280): uroporphyrinogen methyltransferase [Coenzyme transport and metabolism]
- nasE (BSU_03290): assimilatory nitrite reductase (subunit) [Inorganic ion transport and metabolism]
- nasD (BSU_03300): assimilatory nitrite reductase (subunit) [Energy production and conversion]
- ycnI (BSU_03940): unknown [Function unknown]
- ycnJ (BSU_03950): copper transporter [Inorganic ion transport and metabolism]
- ycnK (BSU_03960): transcription repressor, [SW|DeoR family] [Transcription]
- ydzA (BSU_04240): unknown [Amino acid transport and metabolism]
- ydbL (BSU_04510): unknown [Function unknown]
- S152 (new_505044_505113): intergenic region
- fbpB (BSU_04530): [[protein|F899F1EE27E6D503BCC06BC52E3C7FD80B8EF725]]-regulated basic protein, acts as RNA chaperone for [[protein|CE542AE1A32CCD1ABB259E6159F7A37A8078E189]], response to iron limitation [Function unknown]
- S153 (new_506502_506670_c): 5'UTR of fbpB
- ydhE (BSU_05720): unknown [Energy production and conversion]
- S225 (new_679052_679349): 5'UTR of ydjM
- S229 (new_697093_697156): 5'UTR of yebD
- yebD (BSU_06390): unknown
- yerA (BSU_06560): unknown [Nucleotide transport and metabolism]
- yfmQ (BSU_07380): unknown [Function unknown]
- hemE (BSU_10120): uroporphyrinogen decarboxylase (uroporphyrinogen III) [Coenzyme transport and metabolism]
- hemH (BSU_10130): coproporphyrin ferrochelatase [Coenzyme transport and metabolism]
- hemY (BSU_10140): coproporphyrinogen oxidase [Coenzyme transport and metabolism]
- S437 (new_1269672_1269732_c): 3'UTR of yjdB
- yjdB (BSU_11990): unknown
- S443 (new_1278946_1279513_c): intergenic region
- ctaO (BSU_12080): heme O synthase (minor enzyme) [Post-translational modification, protein turnover, and chaperones]
- hmp (BSU_13040): flavohemoglobin [Energy production and conversion]
- ctaA (BSU_14870): heme A synthase [Post-translational modification, protein turnover, and chaperones]
- ctaB (BSU_14880): heme O synthase (major enzyme)
- S544 (new_1560362_1560465): 5'UTR of ctaC
- ctaC (BSU_14890): cytochrome-c oxidase (subunit II) [Energy production and conversion]
- ctaD (BSU_14900): cytochrome-c oxidase (subunit I) [Energy production and conversion]
- ctaE (BSU_14910): cytochrome-c oxidase (subunit III) [Energy production and conversion]
- ctaF (BSU_14920): cytochrome-c oxidase (subunit IV) [Energy production and conversion]
- yozB (BSU_19140): unknown [Function unknown]
- yoqM (BSU_20580): unknown [Function unknown]
- S878 (new_2415356_2415414_c): 3'UTR of resE
- resE (BSU_23110): two-component sensor kinase [Signal transduction]
- resD (BSU_23120): two-component response regulator ([SW|OmpR family]) [Signal transduction]
- S879 (new_2417904_2417983_c): intergenic region
- resC (BSU_23130): part of the [[protein|495721E4B8BF6FEC01E62E86339560F90776EED1]]-[[protein|97FE84CF968596AC39D19EE2E43DA625147FD702]] haem translocase [Post-translational modification, protein turnover, and chaperones]
- resB (BSU_23140): part of the [[protein|495721E4B8BF6FEC01E62E86339560F90776EED1]]-[[protein|97FE84CF968596AC39D19EE2E43DA625147FD702]] haem translocase [Post-translational modification, protein turnover, and chaperones]
- resA (BSU_23150): extracytoplasmic thioredoxin [Energy production and conversion]
- csn (BSU_26890): chitosanase
- S1172 (new_3136712_3136937_c): intergenic region
- ytkA (BSU_30660): unknown [Function unknown]
- liaH (BSU_33120): unknown [Transcription]
- S1293 (new_3464210_3464288): 5'UTR of sdpA
- S1421 (new_3780034_3780161_c): intergenic region
- ywzB (BSU_36780): unknown [Function unknown]
- S1422 (new_3780393_3780655_c): 5'UTR of ywzB
- atpC (BSU_36800): ATP synthase (subunit epsilon) [Energy production and conversion]
- atpD (BSU_36810): ATP synthase (subunit beta)) [Energy production and conversion]
- atpG (BSU_36820): ATP synthase (subunit gamma) [Energy production and conversion]
- S1425 (new_3786458_3786619_c): intergenic region
- fnr (BSU_37310): transcription regulator (Crp family) [Transcription]
- sboA (BSU_37350): subtilosin A
- sboX (BSU_37360): bacteriocin-like product
- albA (BSU_37370): radical S-adenosylmethionine enzyme [Energy production and conversion]
- albB (BSU_37380): unknown
- albC (BSU_37390): [SW|ABC transporter ](ATP-binding protein) [Defense mechanisms]
- albD (BSU_37400): ABC transporter (membrane protein)
- albE (BSU_37410): processing protease
- albF (BSU_37420): unknown
- albG (BSU_37430): unknown
- hemQ (BSU_37670): coproheme decarboxylase [Energy production and conversion]
- S1470 (new_3913898_3914008): 5'UTR of ywcE
- ywcE (BSU_38130): holin [Function unknown]
- qoxD (BSU_38140): cytochrome aa3 quinol oxidase (subunit IV) [Energy production and conversion]
- qoxC (BSU_38150): cytochrome aa3 quinol oxidase (subunit III) [Energy production and conversion]
- qoxB (BSU_38160): cytochrome aa3 quinol oxidase (subunit I)
- qoxA (BSU_38170): cytochrome aa3 quinol oxidase (subunit II) [Energy production and conversion]
- S1471 (new_3918262_3918330_c): 5'UTR of qoxA
- cydD (BSU_38730): ABC transporter  (ATP-binding protein) [Defense mechanisms]
- cydC (BSU_38740): [SW|ABC transporter]  (ATP-binding protein) [Defense mechanisms]
- cydB (BSU_38750): cytochrome bd ubiquinol oxidase (subunit II), high affinity terminal oxidase [Energy production and conversion]
- yxiE (BSU_39250): unknown [Signal transduction]
- yxaL (BSU_39940): unknown [Function unknown]
